# visible (part 4 of 4)

Organism: Drosophila melanogaster
Source: FlyBase phenotype annotations (phenotypic class, or the anatomical structure affected)
Aspect: phenotypic class

A post-embryonic, macroscopic, anatomical phenotype.

Genes whose perturbation gives this phenotype, continued:
- sev::tor: sev::tor<13D.hs.sev> (dominant) PMID:1334023
- lab: lab<2> (recessive) PMID:11683178
- mRpL17: mRpL17<KG06809> (recessive, somatic clone) PMID:16849596
- l(3)93Fc: l(3)93Fc<1> (recessive) PMID:17246190
- Ilk: Ilk<1> (recessive, somatic clone) PMID:11238456
- cnk: cnk<k16314> (recessive) PMID:9491068; cnk<hs.sev.Tag:FLAG> PMID:9814705; cnk<hs.sev.Tag:FLAG> PMID:10557308; 5 more
- stu (small tumoroid): stu<1>
- costakink (costakink): costakink<1> (recessive); costakink<3>; costakink<18>; 10 more
- dlg1: dlg1<misb> (recessive); dlg1<7> (larval stage) PMID:2471660; dlg1<sw> PMID:8830775; 1 more
- W54: W54<W54> PMID:16118190
- cysu: cysu<MB04819> (adult stage) PMID:28077066
- tsl: tsl<Δ> (adult stage, recessive) PMID:23959885
- nec: nec<unspecified> PMID:10489372
- Cu-3: Cu-3<1> (dominant)
- tms (tumorous): tms<1>
- neur: neur<11> (somatic clone) PMID:11180964; neur<A101> (somatic clone) PMID:11180964; neur<BG02542> PMID:18562639; 2 more
- Dr: Dr<Δ68> (somatic clone) PMID:16093324; Dr<A> (semidominant); Dr<1> (adult stage, dominant) PMID:24281154; 22 more
- Sec5: Sec5<E13> (somatic clone) PMID:20630948; Sec5<E10> (dominant) PMID:18083504; Sec5<E13> (recessive, somatic clone) PMID:12575951; 5 more
- pi: pi<1>
- qed: qed<1>; qed<S140V>
- mir-9a: mir-9a<J22> PMID:17015424; mir-9a<J22> PMID:19944676; mir-9a<J22> PMID:19162004; 3 more
- esg: esg<GMR.PL> PMID:16914498; esg<L7> (recessive) PMID:8375329; esg<GW13> (recessive) PMID:8375329; 4 more
- kek5: kek5<fe148> (recessive) PMID:19013143; kek5<Δ1> (recessive) PMID:19013143
- Pi4KIIIalpha: Pi4KIIIα<10> PMID:4624778; Pi4KIIIα<10> PMID:4631596; Pi4KIIIα<10> (cell non-autonomous, somatic clone) PMID:4631596
- mip120: mip120<67> PMID:17403774
- vlc: vlc<07022> (pharate adult stage, recessive) PMID:11102372
- podH: podH<1>
- mtd: mtd<MI02920-TG4.0> (adult stage) PMID:31785787
- Nipped-B: Nipped-B<407> (dominant) PMID:22912596; Nipped-B<359.1> (adult stage, female) PMID:26544867; Nipped-B<407> (adult stage, female) PMID:26544867; 1 more
- rub (rubroad): rub<48d>; rub<1>; rub<unspecified> (recessive) PMID:17247151
- tilD: tilD<2> (somatic clone) PMID:8011334
- omm: omm<1> (recessive)
- ef: ef<1>
- cmb: cmb<KO> (adult stage) PMID:40396915
- bi: bi<omb-282> PMID:11795937; bi<omb1-GAL4> PMID:12324945; bi<Qd> (dominant) PMID:9367427; 17 more
- msn: msn<102> PMID:9047354; msn<unspecified> (somatic clone) PMID:10469646; msn<172> PMID:9047354; 1 more
- cic (capicua): cic<Q677X> (somatic clone) PMID:17398096; cic<Q474X> (somatic clone) PMID:17398096; cic<R505W> (somatic clone) PMID:17398096; 3 more
- arr: arr<αTub84B.PS> (somatic clone) PMID:24917503; arr<2> (recessive, somatic clone) PMID:11029006
- bora: bora<15> (somatic clone) PMID:16890155; bora<unspecified> (somatic clone) PMID:16890155; bora<18> (somatic clone) PMID:16890155
- Dys (Dystrophin): Dys<det-1> PMID:18093579; Dys<E6> (adult stage) PMID:30904609; Dys<EP3397> (adult stage, somatic clone) PMID:26440503; 2 more
- S6k: S6k<l-1> (recessive, somatic clone) PMID:11348592; S6k<l-1> PMID:10497130; S6k<07084> PMID:10497130; 1 more
- pygo: pyg<unspecified> (somatic clone) PMID:9136017; pyg<2L-14> (somatic clone) PMID:9136017; pyg<2L-14> (somatic clone); 4 more
- Csk: Csk<c04256> (somatic clone) PMID:16399076
- opa: opa<7> (somatic clone) PMID:17329368
- msc: msc<1> (recessive)
- wuho: wh<1>
- Tctp: Tctp<h59> (recessive, somatic clone) PMID:17301792
- cutlet: cutlet<rJ865a> (recessive) PMID:11161570; cutlet<clI1> (recessive) PMID:8458574; cutlet<J1> (recessive) PMID:11161570; 3 more
- im: im<1>
- Sema5c: Sema5c<K175> (oogenesis) PMID:30827914
- CCT4: CCT4<KG09280> (adult stage, recessive, somatic clone) PMID:30792539; CCT4<LL03589> (adult stage, recessive, somatic clone) PMID:30792539
- Coa: Coa<1>
- 4A1: 4A1<4A1> (somatic clone) PMID:22095083
- vg: vg<21-4> PMID:2109180; vg<CL1> (adult stage, recessive, somatic clone) PMID:31425502; vg<unspecified> (homeotic); 106 more
- rho: rho<Mod> (dominant) PMID:8504935; rho<Sld> (dominant) PMID:9753679; rho<Mod> PMID:9753679; 27 more
- JV47: JV47<JV47> (recessive, somatic clone) PMID:16849596
- Hsc70-4: Hsc70-4<195> (dominant, cold sensitive) PMID:10569241; Hsc70-4<54.1> (dominant, homeotic) PMID:11274417
- 3N5: 3N5<3N5> (somatic clone) PMID:12702686
- slc: slc<1>
- AGO1: AGO1<R937C> (somatic clone) PMID:22540035; AGO1<Q127X> (somatic clone) PMID:22540035; AGO1<T908M> (somatic clone) PMID:22540035; 3 more
- Damm: Damm<GMR.Tag:FLAG> PMID:11337486
- l(2)gl: l(2)gl<4> (somatic clone) PMID:20374622
- v(3)03699: v(3)03699<03699>; v(3)03699<03699> (recessive)
- mr: mr<unspecified> (recessive) PMID:17247151
- Ras85D: Ras85D<V12.GMR> (adult stage) PMID:37140455; Ras85D<V12.sev> PMID:20946983; Ras85D<N17.sev> PMID:11171342; 50 more
- Scoop: Scoop<1>
- sev: sev<S11.Tag:MYC> PMID:11782402; sev<S11.Tag:MYC> PMID:8378088; sev<S11.Tag:MYC> PMID:9883586; 10 more
- Pcif1: Pcif1<EY11352> PMID:18202376
- fng: fng<E1> (dominant) PMID:7954826; fng<2> (recessive) PMID:7954826; fng<13> (recessive, somatic clone) PMID:10862744; 12 more
- ml: ml<1> (recessive)
- Khc: Khc<GD12278> PMID:21705366; Khc<27> (recessive, somatic clone) PMID:10749933; Khc<20> (recessive, somatic clone) PMID:10749933
- Sox15: Sox15<4AA> PMID:19232522
- His2Av: His2Av<810> (somatic clone) PMID:24244183
- sv: sv<spa-1> (recessive) PMID:14170379; sv<spa-1> (recessive) PMID:9284046; sv<de> (recessive) PMID:10207150; 23 more
- Max: Max<1> (somatic clone)
- tko (technical knockout): tko<25t> PMID:4631596; tko<25t> PMID:4624778
- vvl (ventral veins lacking): vvl<dfr-B1.57> (dominant); vvl<H599> (somatic clone) PMID:19232522; vvl<H599> (recessive, somatic clone) PMID:12702660
- rsc: rsc<1>
- Atg8a: Atg8a<3-1> (adult stage, recessive) PMID:38701988; Atg8a<3-31> (adult stage, recessive) PMID:38701988
- Sce: Sce<33M2> (somatic clone) PMID:17717194
- vn: vn<M2> (recessive) PMID:9550715; vn<ddd-3> (recessive) PMID:10072780; vn<ddd-3> (recessive) PMID:10331974; 6 more
- rets: rets<1> (recessive)
- ix (intersex): ix<2> PMID:7789766; ix<1> PMID:7789766; ix<3> PMID:7789766; 1 more
- spi: spi<s.sev> PMID:10089881; spi<SCP2> PMID:7833285; spi<SCP1> PMID:7833285; 5 more
- kug: kug<N103-2> (adult stage, progressive) PMID:39055932; kug<N103-2> (dominant, oogenesis) PMID:30827914
- kibra (kibra): kibra<1-857.Ubi-p63E.GFP,Tag:FLAG> (adult stage) PMID:33555257; kibra<del> (somatic clone) PMID:20159598; kibra<1> (somatic clone) PMID:20159600; 5 more
- Np: Np<1> (dominant) PMID:17246819
- Thor (thor): Thor<06270> (adult stage) PMID:28753614
- rl: rl<1> (adult stage) PMID:26542023; rl<1> (adult stage) PMID:27552662; rl<Sem> (dominant) PMID:9550715; 34 more
- tsr: tsr<N121> (somatic clone) PMID:17565945
- pug: pug<D>; pug<K-B.10> PMID:9832531; pug<S-B.7> PMID:9832531; 4 more
- dpp: dpp<d-ho> (recessive) PMID:3123323; dpp<d-ho> (adult stage) PMID:36897575; dpp<αTub84B.PZ> (somatic clone) PMID:10409497; 103 more
- siren7 (siren 7): siren7<33AC17> (somatic clone) PMID:17717194; siren7<33T15> (somatic clone) PMID:17717194; siren7<31P7> (somatic clone) PMID:17717194
- nAChRbeta3: nAChRβ3<KO.dsRed+> (adult stage) PMID:35575460
- nw: nw<D> (dominant); nw<B> (dominant); nw<D> (dominant) PMID:26190146; 2 more
- bc2: bc2<1>
- ff: ff<1>
- pat: pat<1> (recessive)
- Pfas: Pfas<4> (recessive) PMID:2803228; Pfas<5> (recessive) PMID:2803228; Pfas<7> (recessive) PMID:2803228; 3 more
- art: art<1>
- siren2: siren2<31H4> (somatic clone) PMID:17717194; siren2<32B15> (somatic clone) PMID:17717194
- slt: slt<1>
- so: so<1> PMID:11830564; so<9> PMID:7910468; so<10> PMID:7910468; 11 more
- eEF1gamma: eEF1γ<A42> (adult stage, dominant) PMID:38264934; eEF1γ<A15> (adult stage, dominant) PMID:38264934; eEF1γ<A70> (adult stage, dominant) PMID:38264934; 3 more
- l(1)5ACb: l(1)5ACb<8-139>
- sub (subito): sub<Dub> (adult stage) PMID:8005447
- gro: gro<E48> (somatic clone) PMID:12466194; gro<E48> (dominant) PMID:18831969; gro<E48> (dominant) PMID:12154126; 7 more
- Wed: Wed<1> (dominant)
- mudl: mudl<1> PMID:2113503
- Pp1-87B: Pp1-87B<87Bg-3> (somatic clone) PMID:21399659
- thl: thl<1>
- lace: lace<2> (recessive) PMID:10490662; lace<k05305> (recessive) PMID:10490662
- car: car<Δ146> (recessive, somatic clone) PMID:19158398
- l(2)k09931: l(2)k09931<k09931> (recessive) PMID:9491068
- Glut4EF: Glut4EF<10477> (recessive); Glut4EF<10477> (recessive) PMID:18245850; Glut4EF<EY03156> PMID:18245850; 5 more
- Lim1: Lim1<7B2> (recessive) PMID:11003832; Lim1<E9> (adult stage, somatic clone - tissue specific) PMID:38957438
- grdf: grdf<1> (adult stage) PMID:8454205
- M(2)126: M(2)126<1> (dominant) PMID:826447
- dss: dss<1>
- Mer: Mer<3> PMID:9136014; Mer<3> (recessive) PMID:10683183; Mer<3> (recessive) PMID:9647651; 3 more
- zld: zld<ZnF2> (adult stage) PMID:29261646
- osa (osa): osa<308> (dominant) PMID:11063695; osa<1> (dominant) PMID:23620817; osa<2791> (dominant) PMID:11063695; 7 more
- e(y)2: e(y)2<1> (recessive) PMID:2558282
- TBC1d7: TBC1d7<KO> (adult stage) PMID:29187524; TBC1d7<KO> (pupal stage) PMID:29187524
- sens: sens<E2> (cell autonomous, recessive, somatic clone) PMID:10975525; sens<Ly-1> (dominant) PMID:19944676; sens<Ly-1> (dominant) PMID:28305672; 2 more
- grim (grim): grim<GMR.PH> PMID:10825159; grim<GMR.PU> PMID:24916379; grim<GMR.PH> PMID:19217892; 25 more
- cg: cg<Y4> (dominant) PMID:10976042; cg<1> (recessive) PMID:10976041; cg<1> (recessive) PMID:10976042; 1 more
- ash1: ash1<B1> (adult stage, dominant) PMID:35666088; ash1<1> (homeotic) PMID:8725238; ash1<1> (homeotic) PMID:2497049; 4 more
- heix: heix<k12401> (recessive) PMID:9491068
- Su(mg)1-7: Su(mg)1-7<1-7> (recessive) PMID:9439572
- hb: hb<D1> (dominant) PMID:3100363; hb<D1> (dominant) PMID:4028162; hb<D1> (dominant) PMID:3082519; 1 more
- vs (vesiculated): vs<46k>; vs<29c>; vs<33d18>; 1 more
- nicked-eye: nicked-eye<1>
- ke: ke<1>
- wa: wa<2> (recessive); wa<1>
- ATP6AP2: ATP6AP2<Δ1> (somatic clone) PMID:23292348
- tre: tre<1>
- fzr: fzr<7C2> (somatic clone) PMID:22095083; fzr<x-3> (recessive) PMID:8885197; fzr<B> (adult stage, somatic clone - tissue specific) PMID:34788397
- Hr3: Hr3<R107G> (somatic clone) PMID:10419696; Hr3<hs.PL> (heat sensitive) PMID:15998724; Hr3<G60S> (somatic clone) PMID:10419696; 1 more
- ire: ire<UB6> PMID:1634999; ire<YB1> (recessive) PMID:1634999; ire<QM2> (recessive) PMID:1634999
- Rac2 (Rac2): Rac2<GMR.PN> PMID:9808621
- pHCl-2: pHCl-2<pTV-Cherry> (larval stage) PMID:32269334
- AIF: AIF<e04281> (adult stage, somatic clone - tissue specific) PMID:41438600
- small-narrow (small narrow): small-narrow<1>
- acclinal-wing: acclinal-wing<1> (recessive)
- Tu: Tu<1> (adult stage)
- Prim2: Prim2<j10B2Δ14> (recessive) PMID:11102374; Prim2<j10B2Δ13> (recessive) PMID:11102374; Prim2<j10B2Δ15> (recessive) PMID:11102374
- sbs (stubs): sbs<1>
- resilin: resilin<CC-ATG> (adult stage) PMID:33317537; resilin<CC-RR> (adult stage) PMID:33317537
- KG01932: KG01932<KG01932> PMID:17565959
- sr: sr<VJ54rv1> (recessive) PMID:8119132; sr<B14.0> (recessive) PMID:8119132
- cu: cu<3> (recessive) PMID:19581445; cu<4> (recessive) PMID:19581445
- CtBP: CtBP<87De-10> (adult stage, somatic clone - tissue specific) PMID:32122936; CtBP<03463> (adult stage, somatic clone - tissue specific) PMID:32122936; CtBP<87De-10> (dominant) PMID:12154126; 1 more
- PDZ-GEF: PDZ-GEF<k13720> (adult stage, somatic clone - Minute background) PMID:17846121; PDZ-GEF<EP388> PMID:16573734; PDZ-GEF<k13720> (recessive) PMID:12370312; 3 more
- Phm: Phm<ll-2> PMID:16577903
- JR107: JR107<JR107> (recessive, somatic clone) PMID:16849596
- Hr38 (Hormone receptor-like in 38): Hr38<02306>; Hr38<unspecified> (recessive)
- cd: cd<KN308> (recessive); cd<KN187> (recessive); cd<KN309> (recessive); 3 more
- Parp1: Parp1<GMR.PU> PMID:11744702
- Rheb: Rheb<7A1> (adult stage, recessive) PMID:21464442
- ago: ago<1> (recessive, somatic clone) PMID:15182669
- ifm(2)RU8: ifm(2)RU8<1> (recessive) PMID:10471711
- te: te<1> (recessive)
- Apart: Apart<1> (dominant)
- cact: cact<P5> PMID:1794309; cact<Y11> PMID:1794309; cact<P7> PMID:1794309; 5 more
- RpS10b: RpS10b<2> (dominant); RpS10b<1> (dominant) PMID:16576931
- ws (waisted): ws<1> (recessive)
- Met: Met<3> PMID:16802158; Met<UAS.cBa> PMID:18252248; Met<38> PMID:16802158; 8 more
- lncRNA:Hsromega: lncRNA:Hsrω<EP93D> (recessive) PMID:17114940; lncRNA:Hsrω<05241> PMID:17114940; lncRNA:Hsrω<EP3037> (recessive) PMID:17114940
- sha: sha<VB13> (heat sensitive) PMID:12070612; sha<VB13> (recessive) PMID:9725839; sha<VAI51> (somatic clone) PMID:16322503; 8 more
- rsd: rsd<1> (recessive) PMID:3135237
- dy: dy<73> (recessive) PMID:807842; dy<73> (recessive) PMID:1908397; dy<Q189stop> (cell autonomous, somatic clone) PMID:7758248; 8 more
- scp: scp<1>
- Gp93: Gp93<3> (adult stage, somatic clone - tissue specific) PMID:39965405
- dv2: dv2<1> (recessive)
- Notum: Notum<I6> (cell non-autonomous, recessive, somatic clone) PMID:12000788; Notum<3> (recessive, somatic clone) PMID:12015973
- rfr: rfr<1> (recessive)
- M(2)53: M(2)53<1> (dominant) PMID:805750
- su(f): su(f)<3>; su(f)<4>; su(f)<6>; 4 more
- cora (coracle): cora<15> (recessive) PMID:9843584
- l(3)68Cc: l(3)68Cc<1> (recessive) PMID:3082712
- Cma (Comma): Cma<1> (dominant)
- l(3)68Ag: l(3)68Ag<4> (recessive) PMID:3082712
- stx (stuxnet): stx<d77> (adult stage) PMID:27326929; stx<2> (adult stage) PMID:27326929
- cu-X: cu-X<1> (male)
- Tollo: Tollo<1> (cold sensitive) PMID:18000549; Tollo<1> (dominant) PMID:18000549
- mab: mab<1> (recessive) PMID:17249041; mab<2> (recessive) PMID:17249041
- bie: bie<2> (recessive) PMID:2492966; bie<3> (recessive) PMID:2492966; bie<RO64> (recessive) PMID:2492966
- pbr: pbr<1> (recessive)
- Chsy (Chondroitin sulfate synthase): Chsy<2> (adult stage) PMID:37694610; Chsy<1> (adult stage) PMID:37694610
- Ntf-2: Ntf-2<unspecified> (recessive) PMID:11943764
- kto: kto<1251> (somatic clone) PMID:17717194; kto<33AC9> (somatic clone) PMID:17717194; kto<144> (somatic clone) PMID:17717194; 3 more
- CG32137: BicDR<71> (adult stage, dominant) PMID:38264934
- Thar (Thickened arista): Thar<1> (semidominant) PMID:17248988; Thar<2> (semidominant) PMID:17248988
- M(2)34d: M(2)34d<1>
- Dora: Dora<B> (adult stage, somatic clone) PMID:35940847; Dora<A> (adult stage, cell autonomous, somatic clone) PMID:35940847
- HDAC1: HDAC1<04556> (drug conditional) PMID:11706997
- sax: sax<Q263D.UAS.Tag:HA> (recessive) PMID:19013143; sax<5> (recessive, somatic clone) PMID:19620392; sax<4> (recessive, somatic clone) PMID:11641216; 3 more
- l(2)05271b: l(2)05271b<05271b> (pharate adult stage, recessive) PMID:11102372
- Su(dx): Su(dx)<4> PMID:9832525; Su(dx)<56> PMID:9832525; Su(dx)<4> (heat sensitive) PMID:9832525; 6 more
- mol: mol<e02670> (adult stage) PMID:28753614
- M(2)40c: M(2)40c<1> (dominant); M(2)40c<E144M> (dominant) PMID:8316210
- Rab4: Rab4<Gal4-KO> (adult stage) PMID:33666175
- Ablp (Abnormal leg pattern): Ablp<1> (dominant); Ablp<2> (dominant)
- Timp: Timp<S1> (adult stage) PMID:28576972
- Scarred (Scarred): Scarred<1> (dominant, heat sensitive)
- Wow: Wow<hd1> (recessive) PMID:7982560; Wow<ems1> (recessive) PMID:7982560; Wow<γe> (recessive) PMID:7982560; 1 more
- rpr: rpr<GMR.PW> PMID:15172685; rpr<GMR.PH> PMID:9144214; rpr<GMR.PU> PMID:24916379; 41 more
- Shc: Shc<111-40> (recessive)
- PolG1: PolG1<10> (recessive) PMID:10581287
- da: da<unspecified> (somatic clone) PMID:12091309
- Mbs: Mbs<EP3727> PMID:11874917
- rm: rm<1> (recessive)
- Cep97: Cep97<Δ> PMID:32589908
- Spf: Spf<1> (dominant)
- febA: febA<3> PMID:2116124; febA<1> PMID:2116124; febA<2> PMID:2116124
- hh: hh<hs.PI> (dominant, heat sensitive) PMID:9367426; hh<4> (recessive) PMID:9799432; hh<bar3> (recessive) PMID:8482414; 35 more
- tbi: tbi<160> PMID:9718674
- ninaE: ninaE<P37H.GMR> (adult stage) PMID:37464094; ninaE<G69D.GMR> (adult stage) PMID:27365452
- ras: ras<2> (recessive); ras<2> (recessive) PMID:7911114; ras<l1> (recessive, heat sensitive) PMID:5274440; 7 more
- sloth1: sloth1<KO> (adult stage) PMID:36346220
- dhm: dhm<1>
- Sirt6: Sirt6<bck-L1> (adult stage) PMID:35233942; Sirt6<bck-L2> (adult stage) PMID:35233942
- Scotched-eye: Scotched-eye<2> (dominant)
- mam: mam<URK3> (dominant) PMID:9347912; mam<URK5> (dominant) PMID:9347912; mam<k02214> (somatic clone) PMID:33993981; 23 more
- feo: feo<12>; feo<12> (cold sensitive)
- cpl (cupola): cpl<1>
- rgt: rgt<1>
- Paics: Paics<X1> (adult stage) PMID:26440503
- Dhc64C: Dhc64C<GD12258> PMID:21705366; Dhc64C<F579Y> (adult stage) PMID:38949648
- sno: sno<71e3> (recessive, heat sensitive) PMID:8287794; sno<71e3> PMID:11810238; sno<71e1> (recessive, heat sensitive) PMID:8287794; 1 more
- l(2)k11560: l(2)k11560<k11560> (recessive) PMID:9491068
- cln (clown): cln<SF3-2> (recessive) PMID:10747059; cln<SF3-3> (recessive) PMID:10747059; cln<1> PMID:7498742
- ten: ten<1> (recessive)
- rsi: rsi<1>
- hop: hop<Tum> (dominant) PMID:8479437; hop<Tum> (larval stage) PMID:34544850; hop<air> (recessive) PMID:8479437; 7 more
- opb: opb<1>
- sto (stocky): sto<1> (recessive); sto<tpw> (recessive)
- tRNA:Ser-TGA-1-1: tRNA:Ser-TGA-1-1<UGG.G26A> (adult stage, dominant) PMID:35143655
- scrib: scrib<dt6> (recessive, somatic clone) PMID:15611336
- geminin: geminin<k09107> (recessive) PMID:10471706
- l(3)93Dd: l(3)93Dd<2> (recessive) PMID:17246190
- Amph: amp<1>
- mn: mn<1>
- pum: pum<01688> (recessive) PMID:22514614; pum<7> (recessive) PMID:22514614; pum<680> (recessive) PMID:22514614; 2 more
- E(spl)mbeta-HLH: E(spl)mβ-HLH<12-11> (adult stage, dominant) PMID:30526271
- disf: disf<GM5> (recessive) PMID:1634999; disf<GB1> (recessive) PMID:1634999
- dlv: dlv<1>
- l(3)77CDj: l(3)77CDj<V5> (recessive) PMID:10581285
- mop: mop<T612> (somatic clone) PMID:18434417
- cs: cs<53> (recessive)
- Cdk7: Cdk7<P140S> PMID:12221129
- ctp: ctp<DIA5> (recessive) PMID:15020714; ctp<1>; ctp<DIIB14> (recessive) PMID:15020714; 3 more
- Bl: Bl<unspecified> (dominant) PMID:814038
- tu(2)91k: tu(2)91k<C-104> (semidominant)
- Yod1: Yod1<1> (adult stage, conditional) PMID:35393473
- upd1: upd1<d4-2> (somatic clone); upd1<YM55> (recessive) PMID:1551578; upd1<YC43> (recessive) PMID:1551578; 8 more
- VhaAC39-1: VhaAC39-1<unspecified> (adult stage) PMID:27558665; VhaAC39-1<FY38> (adult stage, somatic clone) PMID:29742016; VhaAC39-1<FZ29> (adult stage, somatic clone) PMID:29742016
- l(2)57Ab: l(2)57Ab<29> (recessive) PMID:2249760; l(2)57Ab<28> (recessive) PMID:2249760
- osh: osh<1> (recessive)
- twt: twt<1>
- Fs(2)M: Fs(2)M<1> (dominant)
- fs(2)E3: fs(2)E3<1>
- l(2)37Da: l(2)37Da<1> PMID:8316210
- Malf: Malf<1> PMID:405263; Malf<1> (dominant)
- l(3)68Aa: l(3)68Aa<5> (recessive) PMID:3082712
- rt: rt<P> (recessive) PMID:2830671
- ecd: ecd<1> (heat sensitive) PMID:25476260; ecd<1> (recessive, heat sensitive) PMID:9636080
- Src64B: Src64B<hs.2sev> PMID:8378088; Src64B<Δ540.hs.2sev> PMID:8378088; Src64B<Δ540.hs.sev> PMID:8930392
- ful (fuliginosus): ful<45j> (recessive)
- 2D5: 2D5<2D5> (somatic clone) PMID:12702686
- ohgt: ohgt<Ex2> (larval stage) PMID:27702999
- cn: cn<35k>; cn<unspecified> (recessive) PMID:814038
- tsh: tsh<8> (somatic clone) PMID:12183379; tsh<A3-2-66> (recessive); tsh<ae-l> (recessive) PMID:10382289; 13 more
- HnRNP-K: HnRNP-K<GMR.PC> PMID:10523673; HnRNP-K<k08305> (pharate adult stage, recessive) PMID:11102372
- Brca2: Brca2<KO> (oogenesis, recessive) PMID:30207912
- E(br)444: E(br)444<Ebr444> (semidominant) PMID:14668390
- scruff: scruff<1>
- tft: tft<1> (cold sensitive)
- pan: pan<ER1> PMID:18202290; pan<13a> (recessive) PMID:7705626
- Bar: Bar<263-49> PMID:17247079; Bar<par> PMID:17247079; Bar<M2> PMID:17247079; 27 more
- Dented: Dented<1> (semidominant)
- mew: mew<A1-5> (recessive, heat sensitive) PMID:9755209
- lilli (lilliputian): lilli<XS575> (recessive, somatic clone) PMID:11171404; lilli<4U5> (recessive, somatic clone) PMID:11171403; lilli<unspecified> (recessive) PMID:9475739
- ca: ca<15> (recessive) PMID:2513253; ca<5> (recessive) PMID:2513253; ca<10> (recessive) PMID:2513253; 18 more
- bin3: bin3<20> (adult stage) PMID:38100593
- wdp (windpipe): wdp<KO.ΔCDS> (adult stage) PMID:32049582
- SMC6: SMC6<jnj-R1> (somatic clone, conditional) PMID:23555814
- eIF3m (eukaryotic translation initiation factor 3 subunit m): eIF3m<L> (adult stage) PMID:23913920
- dlp: dlp<unspecified> PMID:21806980
- bk: bk<1>
- fz: fz<21> (somatic clone) PMID:15654087; fz<hs.PP> (heat sensitive) PMID:20124028; fz<tow> PMID:17409077; 16 more
- reticulated: reticulated<1> (recessive)
- cpw: cpw<1> (recessive)
- MI02: MI02<03847> (recessive) PMID:10471706
- Erect: Erect<1>
- sbb: sbb<6> (recessive, somatic clone) PMID:11092812; sbb<6> (somatic clone) PMID:16624911; sbb<6> (somatic clone) PMID:18202376; 1 more
- pra: pra<1>
- kay: kay<2> (recessive) PMID:9405368; kay<2> (recessive) PMID:10433922; kay<unspecified> PMID:11901120
- flp: flp<1>; flp<hd>
- B4: B4<k01405> (recessive) PMID:9491068
- circ: circ<33D27> (somatic clone) PMID:17717194
- Klc: Klc<GD11649> PMID:21705366
- shm: shm<1>
- sts: sts<1>
- p53: p53<B41.5> (maternal effect) PMID:35023826; p53<5A-1-4> (maternal effect) PMID:35023826; p53<GMR.Ex> PMID:26230084; 6 more
- flr: flr<5> (recessive, somatic clone) PMID:17565945
- bon: bon<S043420> (female limited, recessive) PMID:15545640
- Bm: Bm<1> (dominant)
- mwi: mwi<1> (recessive)
- fm: fm<1>
- Snr1: Snr1<E1> (dominant) PMID:15013794; Snr1<E1> (dominant) PMID:15454538; Snr1<E1> (dominant, heat sensitive) PMID:21146519; 1 more
- slf (schlaff): slf<2L-199-7> (clone of cells) PMID:30926832; slf<2L-199-7> (embryonic stage 17) PMID:30926832; slf<IJ83> (embryonic stage 17) PMID:30926832
- Syx13: Syx13<ff16> (recessive) PMID:11732848
- stb: stb<1> (recessive)
- 33AA14: 33AA14<33AA14> (somatic clone) PMID:17717194
- cpy: cpy<SM3> (recessive) PMID:1634999
- hrg: hrg<P1> PMID:11319863; hrg<10> PMID:11319863; hrg<P1> (recessive); 1 more
- Vha100-1 (Vacuolar H[+] ATPase 100kD subunit 1): Vha100-1<1> (somatic clone) PMID:32754202
- lf: lf<6>
- ab: ab<1> (recessive, cold sensitive); ab<1> PMID:22745315; ab<1D> (dominant) PMID:18571409; 1 more
- l(1)12Bb: l(1)12Bb<9-117>; l(1)12Bb<20-221>
- Curled_like (Curled like): Curled_like<1> (dominant)
- siren5: siren5<21D2> (somatic clone) PMID:17717194; siren5<23D10> (somatic clone) PMID:17717194; siren5<24B2> (somatic clone) PMID:17717194; 3 more
- EMC4: EMC4<1> (adult stage, somatic clone) PMID:31263175
- mel: mel<1> (recessive)
- CSN4: CSN4<null> (somatic clone) PMID:19363474; CSN4<null> (adult stage, somatic clone) PMID:28619822
- posterior-cell-blister: posterior-cell-blister<1>
- Ephrin: Ephrin<unspecified> PMID:11850461
- bcd: bcd<unspecified> (homeotic) PMID:16280349
- l(2)M10: l(2)M10<unspecified>
- CSN5: CSN5<null> (adult stage, somatic clone) PMID:28619822; CSN5<null> (somatic clone) PMID:19363474; CSN5<null> (somatic clone) PMID:18298797
- l(1)adl16: l(1)adl16<1> (adult stage, heat sensitive) PMID:17246331; l(1)adl16<3> (adult stage, heat sensitive) PMID:17246331
- wv: wv<40a>
- dan: dan<ems3> PMID:12571108; dan<ems3> (adult stage, somatic clone - Minute background) PMID:20730908
- sl: sl<1> (recessive) PMID:9811587; sl<8> (recessive) PMID:12807776; sl<9> (adult stage) PMID:22132213; 11 more
- uex: uex<1> (recessive)
- cvw: cvw<1> (recessive)
- ifm(2)RU5: ifm(2)RU5<1> (recessive) PMID:10471711
- rta: rta<1>
- arm: arm<S44Y.GMR> PMID:18794899; arm<act.hs.2sev> PMID:14602079; arm<S56F.GMR> PMID:12783785; 5 more
- W55: W55<W55> PMID:16118190
- Su(H): Su(H)<+t6.0> PMID:11136980; Su(H)<16> (recessive, somatic clone) PMID:9518521; Su(H)<2> (recessive, somatic clone) PMID:9806911; 8 more
- heph (hephaestus): heph<e1> (somatic clone) PMID:12421697; heph<03429> (somatic clone) PMID:12421697; heph<j11B9> (somatic clone) PMID:12421697; 1 more
- PheRS-m (Phenylalanyl-tRNA synthetase, mitochondrial): PheRS-m<D127Y> (adult stage) PMID:36205831
- app: app<s> (recessive); app<2> (recessive); app<1> (recessive) PMID:18804377
- Trp1: Trp1<k13305>
- M(3)39b: M(3)39b<1>
- Dad: Dad<P455R> (adult stage, male) PMID:40249815; Dad<j1E4> (dominant) PMID:16648592
- Ets21C: Ets21C<f03639> (adult stage) PMID:28753614
- sqa: sqa<f01512> (somatic clone) PMID:28708823
- Dhod: Dhod<13> (recessive) PMID:2852138; Dhod<13> PMID:2482933; Dhod<CA2> PMID:2482933; 1 more
- e(y)6: e(y)6<3> (recessive) PMID:2558282; e(y)6<2> (recessive) PMID:2558282; e(y)6<1> (recessive) PMID:2558282
- Ccdc85: Ccdc85<C1.1> PMID:30770806
- sth: sth<1>
- podG: podG<1>
- RasGAP1 (Ras GTPase activating protein 1): RasGAP1<mip-w+> (dominant) PMID:16648592; RasGAP1<mip-w+> (recessive) PMID:1610563; RasGAP1<rI533> (recessive) PMID:1547500; 7 more
- RYBP: RYBP<KG08683> (somatic clone) PMID:18562658; RYBP<Δ55> PMID:18562658; RYBP<KG08683> PMID:18562658
- rin: rin<1> (recessive) PMID:10725247; rin<2> (recessive) PMID:10725247; rin<unspecified> PMID:10725247
- JR8: JR8<JR8> (recessive, somatic clone) PMID:16849596
- ptg: ptg<7> (recessive) PMID:2495539
- Ndg: Ndg<Δ1.4> (adult stage) PMID:30567930
- Frda: Frda<1>
- Su(z)2: Su(z)2<Arp1> (dominant); Su(z)2<Arp1> (dominant) PMID:1905661; Su(z)2<Arp2> (dominant); 9 more
- al: al<vin> (recessive) PMID:8104704; al<1> (recessive) PMID:11003832; al<ice> (recessive) PMID:8104704; 5 more
- maz: maz<6> (dominant)
- mi: mi<89381> (recessive); mi<SH0818> PMID:19723762
- ches: ches<CA> PMID:2113503
- ifm(2)RU4: ifm(2)RU4<1> (recessive) PMID:10471711
- SCCRO: SCCRO<J34> (adult stage, somatic clone) PMID:26792857
- RabX4: RabX4<CRISPR> (adult stage) PMID:33666175
- tor: tor<11D> (heat sensitive) PMID:8384582
- E(smoDN)G: E(smoDN)G<unspecified> (recessive, somatic clone) PMID:15744048
- Inr-b: Inr-b<1> (dominant)
- l(2)46CDa: l(2)46CDa<87-13> (dominant) PMID:11810242; l(2)46CDa<80-3> (dominant) PMID:11810242
- sc: sc<ms> PMID:10207068; sc<ms212> PMID:10207068; sc<V2> PMID:12783795; 70 more
- Alas: Alas<unspecified> (embryonic stage 17) PMID:30926832
- 3L-B: 3L-B<3L-27> (dominant); 3L-B<3L-27> (dominant) PMID:9136017
- Polr2B: Polr2B<Z43> (dominant, homeotic, male) PMID:18076572
- ovi: ovi<1> (recessive)
- mib: mib<1>
- siren6: siren6<33U1> (somatic clone) PMID:17717194; siren6<33W16> (somatic clone) PMID:17717194
- Altered-abdomen: Altered-abdomen<1> (dominant)
- grn: grn<7L> (recessive, somatic clone) PMID:11044401; grn<7J> (recessive, somatic clone) PMID:11044401; grn<SPJ9> (recessive, somatic clone) PMID:11044401
- ad: ad<1>
- whd: whd<8> (recessive) PMID:18521119; whd<6> (recessive) PMID:18521119; whd<3> (recessive) PMID:18521119; 11 more
- upt: upt<1> (recessive)
- babo: babo<k16912> (dominant) PMID:16648592
- psq: psq<KG00811> (dominant) PMID:16648592
- P29: P29<P29> (dominant) PMID:10207150
- dwg: dwg<7> PMID:4624778; dwg<1>; dwg<2> (recessive)
- l(3)68Ab: l(3)68Ab<4> (recessive) PMID:3082712
- mog: mog<p>
- E(Mer)IIIa: E(Mer)IIIa<239> (dominant) PMID:11404331

Further genes annotated to more specific terms (264):
hob, Ire1, jhamt, Pez, BHD, uif, mTerf3, Pen, Miro, Pdp1, chianti, Spn27A, Hr4, rud, Atf3, AMPKalpha, mot-36e, Glys, Ten-m, pdgy, GPHR, AsnRS, Mesh1, mw, Lrp4,
Mes2, Stim, AspRS, mio, Set8, cin, Dis3l2, Rpt4, rb, Ctps, CycC, corallium, W184, fh, Hph, MTPAP, Wdr24, l(1)1Fc, scat, Top2, Acn, l(3)86Fa, we, E(w[a])709, Marf,
Vein-dominant, lin-28, pico, Adck1, tyr1, lov, RpS26, nofL, Tango14, Sms, Pex3, pph, prn, Pigmentless, Echs1, ochre, S53.1, Esyt2, E(w[a])761, lic, Pex7, Mcm6, TwdlL, Syx7, TSG101,
mal, MBD-like, E(w[a])818, pig, B52, Lsd-1, Ilp6, Washed-eye, blw, bo, tf, Rpn3, Glyp, Orai, sup, Nf1, whg, plw, Mcm10, Nopp140, dusky-body, Orct2, 2.14.98, Lgr3, CG4743,
sct, sf, Ptth, Alk, ImpL2, Streak, mrn, ppan, W145, rtv, pix, nofI, foxo, C20, step, Gasp, tRNA:iMet-CAT-1-3, Trxr1, CG3511, pzg, sby, Pex1, pers, Ilp8, Arc1,
CrebB, je, Mocs1, Exd2, tw, Bkd, Mics1, Uvrag, S16.6, amon, W220, nofK, Lst8, Nnk, Nelf-A, Gem3, wrd, Tcs3, obst-E, dcm, Rab5, Ilp2, l(2)37Cd, obst-A, Ide,
Torsin, C42, schlank, C30, scny, CASK, CG8093, P5CDh1, DCP2, SREBP, Pka-R1, Cyp6g2, streakex, tn, atl, rp, trh, ry, tbd, CycG, pt, sNPF, ade4, RanBPM, dke,
Su(w[a])B1, bur, p38b, Akh, Lerp, ApepP, E(w[a])706, E(w[a])757, Rassf, upd2, Cdk4, l(1)EN6, Urm1, rr, fon, or, Lk6, thic, E(w[a])829, Pdk1, Tps1, Rpn10, Ddx1, ecp, ven,
hyx, Sgsf, shr, osi, gammaCOP, Eno, Inx2, lncRNA:Irar, Ctr1B, Vps25, 2.15.43a, Dnaaf5, mot-32l, CycD, hfp, nom, RNaseZ, E(w[a])736, W143, negro, Act57B, mir-ban, Noc1, ome, rictor,
Hcf, fiz, PI31, cert, E(w[a])705, sturkopf, cl, Blos1, PIP4K, Smn, Nuak, kud, smk, Sln, teq, pallid, apn, nclb, NAT1, Pex16, clu, re-o, DAAM, mip130, Hand,
Pi3K21B, Slik, PNPase, Nup154, Actn, Dbct, tkd, Rae1, ATP7, CIA30, btsz, Pngl, Fa2h, std

Identifier: FBcv:0000354
Parent terms: is a phenotype
Child terms with annotated genes: abnormal eye color (153); abnormal body color (100); abnormal body size (283)
